Nrl (neural retina leucine zipper gene)
Mus musculus, DoRothEA, low-confidence levels D and E

Confidence scale: A (highest, curated) to E (lowest, predicted from motifs or co-expression)

Confidence E, negative mode of regulation (2):
- Rbp3 (retinol binding protein 3, interstitial)
- Rho (rhodopsin)

Confidence E, positive mode of regulation (779):
1110038F14Rik, 2310011J03Rik, 2510039O18Rik, 2900026A02Rik, 3110001I22Rik, 4933427D14Rik, 5730409E04Rik, Abcb8, Abhd1, Abhd11, Abhd12, Abhd14a, Abi2, Acads, Acr, Acsf3, Adamts18, Adap2, Adck5, Adcy2, Adgrg4, Adi1, Agbl3, Ago4, Ahcy,
Aim2, Akt1s1, Aldh16a1, Aldh1l1, Alg1, Alkbh7, Amelx, Anapc15, Anapc15-ps, Ankrd28, Ankrd61, Anks1b, Anks3, Anks6, Antkmt, Ap3s2, Ap5s1, Apeh, Aph1a, Apol6, Apom, Aprt, Aqp7, Arf5, Arfgap2,
Arhgap17, Arhgef10, Armc12, Armc6, Arpp21, Ascl3, Asl, Atg4d, Atp10d, Atp2c2, Atp4a, Atp6v0e2, Atp8b4, Atraid, Aurkaip1, B3galt4, B3galt6, B9d1, B9d2, Bach1, BB287469, BC003965, Bcas1, Bcat1, Bcat2,
Bckdhb, Bcl7c, Bdh1, Blnk, Bloc1s1, Bltp3b, Bola3, Borcs8, Brap, Btbd6, C030006K11Rik, Cacfd1, Cactin, Camk4, Capn13, Capn15, Capn3, Cav3, Cavin3, Ccdc122, Ccdc186, Ccdc71, Cckar, Ccnd3, Ccni,
Ccnq, Cd36, Cd40lg, Cd59a, Cd59b, Cd81, Cdh5, Cdk2ap2, Cdkl1, Cela1, Cep290, Cfap298, Cflar, Chadl, Chchd1, Chchd5, Chek1, Chid1, Chlsn, Chmp1a, Chmp6, Chrm5, Chrna3, Ciao2a, Ciao2b,
Cinp, Cirbp, Ckap5, Clba1, Cldnd2, Clec2m, Clec4a2, Clec4a3, Clec4a4, Clec4b1, Clec4b2, Clip4, Cltrn, CN725425, Cnot7, Coa3, Commd4, Commd5, Commd9, Cope, Cops7a, Cops9, Coq9, Coro1b, Coro2b,
Cox4i1, Cox5b, Cox5b-ps, Cox7a2, Cox7b2, Cox8a, Cpa5, Cpsf7, Crtap, Cryl1, Cryz, Csf1r, Csnk1g2, Ctdsp1, Ctnnal1, Ctps1, Cyb561d2, Cyb5r1, Cybc1, Cystm1, D630045J12Rik, Daam1, Dad1, Dalrd3, Dazl,
Dcaf11, Dcxr, Dda1, Ddt, Ddx19a, Ddx19b, Dema1, Dgcr6, Dhrs7b, Dhx32, Dip2b, Dip2c, Dmac1, Dnajc30, Dnajc4, Dnal4, Dnase2a, Dnph1, Dus3l, Dzank1, Echs1, Eci1, Edrf1, Ehhadh, Eif1a,
Eif6, Eipr1, Elac1, Elf5, Elmo1, Elob, Elp5, Elp6, Emc10, Ephx2, Erbb4, Ergic1, Eri3, Erich4, Espl1, Esr1, Ess2, Evl, Exosc5, Ext2, Fah, Fam124a, Fam174c, Fam220a, Fam3a,
Fam53a, Fanci, Fastk, Fastkd1, Fbxl15, Fbxl9, Fbxo10, Fcamr, Fdxacb1, Fgf11, Fgf8, Fgfbp3, Fggy, Fhl1, Fiz1, Fkbp1b, Fkbp9, Fmc1, Frmpd1, Fxr1, G2e3, G6pc3, Galnt15, Garem2, Gcat,
Gcdh, Ghr, Gipc1, Gja10, Glis2, Glt6d1, Gmpr2, Gna12, Gpaa1, Gpat3, Gpc6, Gpr34, Gpr82, Gprc5d, Gps1, Gpsm3, Gpt, Gpx3, Gpx4, Grhl3, Grsf1, Gss, Gstz1, Gucy1a1, Hagh,
Hao2, Hapln1, Haus6, Hax1, Hdac4, Heatr5a, Heca, Hectd4, Henmt1, Hey2, Hgh1, Hint2, Hkdc1, Hltf, Hmgcl, Hmox2, Hook1, Hoxa3, Hsd17b10, Hsd17b4, Hspbp1, Iapp, Iba57, Id3, Idnk,
Ifna1, Ifna11, Ifna12, Ifna13, Ifna14, Ifna15, Ifna16, Ifna2, Ifna4, Ifna5, Ifna6, Ifna7, Ifna9, Ifnab, Igf2bp3, Igfbp4, Il36b, Imp3, Iqcf1, Irf7, Isoc2a, Isoc2b, Itfg2, Itgb6, Itpa,
Jmjd1c, Jmjd4, Jmjd8, Josd2, Kansl2, Katnb1, Kazn, Kcnj9, Kcnmb2, Kcnt2, Kdg4, Kdm5c, Kdm8, Kif15, Kifap3, Klf9, Klre1, Klrh1, Klri1, Klri2, Krt16, Krt8, L3mbtl2, Lamtor1, Lancl2,
Ldhd, Leng1, Llph, Lnx1, Lox, Loxhd1, Lrfn5, Lrrc38, Lrrc41, Lrrc51, Lsm4, Lsm8, Lta4h, Ly86, Lyplal1, Mad1l1, Mamstr, Map3k19, Mark2, Mars1, Marveld2, Mblac1, Mboat4, Mcat, Mcfd2,
Mcm2, Mcm3ap, Mcrip2, Mcrs1, Mecr, Med11, Med16, Med29, Meis1, Metrn, Micos13, Mid1, Mien1, Mlst8, Mmab, Mobp, Mogat2, Mospd3, Mpnd, Mpp4, Mrpl11, Mrpl23, Mrpl27, Mrpl28, Mrpl4,
Mrpl40, Mrpl43, Mrpl53, Mrpl54, Mrpl57, Mrpl58, Mrps11, Mrps18b, Mrps21, Mrps26, Mrps33, Ms4a12, Msh6, Msrb1, Msrb2, Mtg2, Mxra8, Mzt2, Naglu, Ncoa5, Ndufa2, Ndufaf3, Ndufaf8, Ndufb1, Ndufb6,
Ndufb7, Ndufc2, Ndufs8, Nek6, Nek8, Nipa2, Nlrx1, Nmral1, Noa1, Nqo2, Nr2e3, Nrbp2, Nrcam, Nsmce1, Nsun5, Ntn4, Nucb2, Nudt16l1, Nudt18, Nudt2, Nyx, Ogfod3, Or2c1, Or2d36, Or5a21,
Or5k1, Or5k1b, Or6f1, Or6p1, Or8j3, Or8j3b, Or8j3c, Osbpl3, Oxld1, Pafah1b2, Papola, Parg, Pbrm1, Pcbp2, Pcdh17, Pcsk2, Pcx, Pcyox1l, Pcyt2, Pdcd6, Pde6b, Pdyn, Peg3, Pemt, Pex10,
Pex11g, Pex16, Pex39, Pex7, Pgls, Pi16, Pigo, Pin1, Pin1rt1, Pirt, Plekha5, Plekhj1, Plxnb3, Pmm1, Pmvk, Polr2b, Polr2g, Polr2i, Polr3h, Polr3k, Pop4, Pop5, Ppara, Ppcs, Pphln1,
Ppm1a, Ppp1r12a, Ppp1r14d, Ppp1r16a, Ppp2r1a, Ppp2r5c, Ppp4r3a, Ppp6r3, Ppt1, Pradc1, Prdm1, Prdx5, Prim1, Prkacb, Prkar1a, Prkcz, Prmt8, Prr22, Prr7, Prss55, Psenen, Pskh1, Ptpa, Ptpmt1, Ptpn9,
Ptrhd1, Puf60, Pwp2, Pxmp2, Pycr2, Pycr3, Pym1, Pyroxd2, R3hcc1, Rab11fip5, Rab3il1, Rab4b, Rabep2, Rangap1, Rangrf, Rbm42, Rc3h1, Rcc1l, Reep6, Rev3l, Rgs3, Rhbdd2, Rilp, Rmnd5b, Rnf167,
Rnf25, Rpp25l, Rrp7a, Rsph6a, Rtl3, Rtn1, Ryr2, Sac3d1, Scand1, Scap, Scel, Scn10a, Scn2a, Scn8a, Scyl3, Sdhaf1, Sdhaf2, Sdsl, Sec14l4, Selenok, Sephs1, Setd5, Sfmbt2, Sfxn2, Sh3bp5,
Shank1, Siglece, Siral2, Sirt3, Sla2, Slc17a1, Slc1a4, Slc1a6, Slc22a14, Slc25a1, Slc25a10, Slc25a11, Slc25a28, Slc25a38, Slc25a45, Slc29a3, Slc2a8, Slc30a4, Slc33a2, Slc35a1, Slc35f5, Slc35g3, Slc39a3, Slc66a1, Slc6a19,
Slc6a2, Slc7a2, Slco2b1, Slfn8, Slfn9, Slirp, Smarce1, Smdt1, Smim19, Smim7, Smo, Smpd2, Smpdl3b, Smug1, Snap47, Snapin, Snrnp25, Snrpc, Snrpd3, Snx13, Snx17, Sox13, Sp2, Spag7, Spag9,
Spata24, Spata46, Spcs1, Spg7, Sphk2, Spon2, Spopl, Srebf1, Srgap1, Srpk2, Srsf11, Ssc4d, Ssna1, St3gal3, Stard7, Stk16, Ston1, Stub1, Styk1, Sulf1, Surf1, Suv39h1, Swsap1, Syap1, Tada3,
Taf2, Taf6l, Tango2, Tas2r137, Tasor, Tbc1d14, Tbcb, Tbl3, Tcf7l2, Tcta, Tecpr2, Tek, Tenm2, Tex264, Thap7, Them6, Timm10, Timm13, Timm50, Tjp2, Tjp3, Tlr5, Tmbim4, Tmed1, Tmem120a,
Tmem126a, Tmem134, Tmem141, Tmem147, Tmem19, Tmem203, Tmem208, Tmem220, Tmem222, Tmem256, Tmem53, Tmem63c, Tmprss2, Tmtc3, Tmx2, Tns3, Toe1, Tor2a, Tor3a, Tox2, Trappc2l, Trappc6a, Trim2, Trio, Trpt1,
Tspan10, Tspan12, Tsr3, Tssk6, Tst, Ttn, Ttpal, Ttr, Tusc2, Txn2, Txndc5, Tysnd1, Ubap2, Ube2r2, Ubl7, Ufc1, Uggt1, Uqcc1, Uqcc2, Uqcr10, Uqcr11, Uqcrh, Urm1, Urod, Use1,
Usp18, Usp3, Usp5, Usp54, Utp4, Vac14, Virma, Vnn1, Vopp1, Vps25, Vps35l, Wdfy3, Wdr18, Wdr19, Wdr25, Wdr4, Wdr83os, Whr1, Wwp2, Xrn2, Ydjc, Yipf1, Yipf3, Yju2, Zbtb45,
Zc3hc1, Zdhhc12, Zdhhc24, Zeb2, Zfp106, Zfp108, Zfp109, Zfp114, Zfp185, Zfp213, Zfp235, Zfp407, Zfp414, Zfp428, Zfp462, Zfp532, Zfp689, Zfp764, Zfp764l1, Zfp771, Zfp78, Zfp784, Zfp93, Zmiz1, Znhit1,
Znhit2, Znrd2, Zpbp, Zswim5
